Synaptic term: maintenance of postsynaptic density structure
Species: Homo sapiens
Database: SynGO
GO term: GO:0099562

Annotated genes (2):
- DGKZ (diacylglycerol kinase zeta): PMID 19229292 (intacttissue, cultneuron, confocal, patchclamp, wb, knockout, rnai)
- ARF6 (ARF GTPase 6): PMID 16672654 (cultneuron, confocal, rnai, overexpression); PMID 16672654 (cultneuron, confocal, rnai, overexpression)
